Organism: Rattus norvegicus
Source: Gene Ontology annotations
Aspect: biological process
Evidence codes: IBA biological aspect of ancestor; IEA electronic annotation; ISO sequence orthology; ISS sequence or structural similarity

Genes annotated directly (7):
- Ncbp2 (nuclear cap binding protein subunit 2): involved in, IEA; ISS; ISO
- Wbp4 (WW domain binding protein 4): involved in, ISS; ISO
- Dcps (decapping enzyme, scavenger): involved in, ISS; ISO
- Sde2 (spliceosome associated SDE2): involved in, ISS; IBA; ISO
- Rbm22 (RNA binding motif protein 22): involved in, ISS; IEA; ISO
- C3h9orf78 (similar to human chromosome 9 open reading frame 78): involved in, ISO
- Sf3a1 (splicing factor 3A subunit 1): involved in, IEA; IBA

Genes annotated directly: involved in, IBA (13):
Bcas2, Clns1a, Cwc15, Cwc22, LOC134482366, Prpf4, Prpf8, Sart1, Sf3b1, Slu7, Syf2, Yju2, Yju2b

Genes annotated directly: involved in, IEA (4):
Prpf40a, Prpf40b, Prpf4b, Rbm17

Further genes annotated to more specific terms (97):
- LOC120102001 (U1 spliceosomal RNA)
- LOC120102097 (U6atac minor spliceosomal RNA)
- LOC120097302 (U1 spliceosomal RNA)
- Psip1 (PC4 and SRSF1 interacting protein 1)
- LOC120093427 (U11 spliceosomal RNA)
- LOC120101369 (U6atac minor spliceosomal RNA)
- LOC120098346 (U1 spliceosomal RNA)
- Rnu1-149 (RNA, U1 small nuclear 149)
- LOC120100156 (U1 spliceosomal RNA)
- Rnu1-24 (RNA, U1 small nuclear 24)
- LOC120097274 (U6atac minor spliceosomal RNA)
- LOC120095465 (U6atac minor spliceosomal RNA)
- Srsf1 (serine and arginine rich splicing factor 1)
- Rnvu1-15 (RNA, variant U1 small nuclear 15)
- LOC120096835 (U6atac minor spliceosomal RNA)
- LOC120093379 (U1 spliceosomal RNA)
- LOC120103202 (U1 spliceosomal RNA)
- Rnvu1-17 (RNA, variant U1 small nuclear 17)
- LOC120094945 (U6atac minor spliceosomal RNA)
- LOC120099425 (U1 spliceosomal RNA)
- LOC120099527 (U6atac minor spliceosomal RNA)
- LOC120093291 (U1 spliceosomal RNA)
- LOC120103354 (U6atac minor spliceosomal RNA)
- LOC120097275 (U6atac minor spliceosomal RNA)
- LOC120094020 (U6atac minor spliceosomal RNA)
- LOC120101299 (U1 spliceosomal RNA)
- Rnu1-80 (RNA, U1 small nuclear 80)
- LOC120093346 (U1 spliceosomal RNA)
- LOC120099250 (U1 small nuclear ribonucleoprotein C-like)
- LOC120093313 (U1 spliceosomal RNA)
- LOC120098443 (U1 spliceosomal RNA)
- LOC120102096 (U6atac minor spliceosomal RNA)
- LOC120095396 (U1 spliceosomal RNA)
- LOC120095407 (U1 spliceosomal RNA)
- LOC120101322 (U1 spliceosomal RNA)
- LOC120102657 (U1 spliceosomal RNA)
- Rnvu1-4 (RNA, variant U1 small nuclear 4)
- LOC120097590 (U11 spliceosomal RNA)
- Rnvu1-2a (RNA, variant U1 small nuclear 2A)
- Rnvu1-6 (RNA, variant U1 small nuclear 6)
- Rnu1-140 (RNA, U1 small nuclear 140)
- LOC120099526 (U6atac minor spliceosomal RNA)
- LOC120093324 (U1 spliceosomal RNA)
- LOC120098041 (U1 spliceosomal RNA)
- LOC120095762 (U1 spliceosomal RNA)
- LOC120099458 (U1 spliceosomal RNA)
- Snrpc (small nuclear ribonucleoprotein polypeptide C)
- Sfswap (splicing factor SWAP)
- LOC120095385 (U1 spliceosomal RNA)
- LOC120093335 (U1 spliceosomal RNA)
- LOC120095418 (U1 spliceosomal RNA)
- LOC120094905 (U1 spliceosomal RNA)
- LOC120101288 (U1 spliceosomal RNA)
- LOC120094525 (U6atac minor spliceosomal RNA)
- Rnvu1-34 (RNA, variant U1 small nuclear 34)
- U1
- LOC120099436 (U1 spliceosomal RNA)
- LOC120101379 (U1 spliceosomal RNA)
- LOC120094894 (U1 spliceosomal RNA)
- Rnvu1-27 (RNA, variant U1 small nuclear 27)
- LOC120094898 (U11 spliceosomal RNA)
- LOC120103286 (U11 spliceosomal RNA)
- LOC120093942 (U1 spliceosomal RNA)
- Prpf39 (pre-mRNA processing factor 39)
- LOC120101367 (U6atac minor spliceosomal RNA)
- LOC120101383 (U1 spliceosomal RNA)
- Rnu1-83 (RNA, U1 small nuclear 83)
- LOC120093302 (U1 spliceosomal RNA)
- LOC120101310 (U1 spliceosomal RNA)
- LOC120102644 (U11 spliceosomal RNA)
- LOC120096423 (U4atac minor spliceosomal RNA)
- LOC120096461 (U1 spliceosomal RNA)
- LOC120098406 (U6atac minor spliceosomal RNA)
- Srsf12 (serine and arginine rich splicing factor 12)
- LOC120100178 (U1 spliceosomal RNA)
- Rnu1-39 (RNA, U1 small nuclear 39)
- LOC120094938 (U1 spliceosomal RNA)
- LOC120102668 (U1 spliceosomal RNA)
- LOC120101381 (U1 spliceosomal RNA)
- LOC120102023 (U1 spliceosomal RNA)
- LOC120103235 (U1 spliceosomal RNA)
- LOC120097629 (U6atac minor spliceosomal RNA)
- LOC120093963 (U1 spliceosomal RNA)
- Rnu1-136 (RNA, U1 small nuclear 136)
- LOC120093953 (U1 spliceosomal RNA)
- LOC120096753 (U1 spliceosomal RNA)
- LOC120101355 (U1 spliceosomal RNA)
- LOC120101333 (U1 spliceosomal RNA)
- LOC120094884 (U1 spliceosomal RNA)
- LOC120097291 (U1 spliceosomal RNA)
- LOC120102679 (U1 spliceosomal RNA)
- Rnvu1-33l1 (RNA, variant U1 small nuclear 33 like 1)
- LOC120099466 (U11 spliceosomal RNA)
- Rnu11-3 (RNA, U11 small nuclear 3)
- LOC120095432 (U11 spliceosomal RNA)
- Rnu6atac (RNA, U6atac small nuclear)
- LOC120095751 (U1 spliceosomal RNA)

GO term: mRNA cis splicing, via spliceosome
The joining together, after removal of an intervening sequence composed of one or more introns, of two segments of the same RNA molecule via spliceosomal catalysis to produce an mRNA composed only of exon sequences that all came from the same primary transcript.
Identifier: GO:0045292
Synonyms: nuclear mRNA cis splicing, via spliceosome
Parent terms: is a mRNA splicing, via spliceosome
Child terms with annotated genes: mRNA 5'-splice site recognition (97)
